glomerulus development
Mus musculus, Gene Ontology annotations

The progression of the glomerulus over time from its initial formation until its mature state. The glomerulus is a capillary tuft which forms a close network with the visceral epithelium (podocytes) and the mesangium to form the filtration barrier and is surrounded by Bowman's capsule in nephrons of the vertebrate kidney. The glomerulus is part of the nephron and is restricted to one body segment.

Identifier: GO:0032835
Synonyms: glomerular development
Parent terms: is a animal gross anatomical part developmental process; part of nephron development
Child terms with annotated genes: glomerular basement membrane development (13); glomerular epithelium development (29); glomerulus vasculature development (22); glomerulus morphogenesis (11); metanephric glomerulus development (11)
Aspect: biological process
Evidence codes: IBA biological aspect of ancestor; IDA direct assay; IEA electronic annotation; IEP expression pattern; IGI genetic interaction; IMP mutant phenotype; ISO sequence orthology; ISS sequence or structural similarity

Genes annotated directly (19):
- Hc (hemolytic complement): acts upstream of or within, IGI with Cfh (has input Cfh) PMID:16769899
- Ednra (endothelin receptor type A): involved in, IMP PMID:27899487
- Plce1 (phospholipase C, epsilon 1): involved in, IEA; ISO
- Ptpro (protein tyrosine phosphatase receptor type O): involved in, ISS; IEA; ISO
- Hs3st3b1 (heparan sulfate (glucosamine) 3-O-sulfotransferase 3B1): acts upstream of or within, IGI with Hs3st3a1 PMID:38944161
- Cfh (complement component factor h): acts upstream of or within, IMP PMID:15574507; IGI with Hc (has input Hc) PMID:16769899; IMP PMID:17517971; IGI with Cfi PMID:18202746; 2 more
- Cd2ap (CD2-associated protein): acts upstream of or within, IMP PMID:25968128
- Cfi (complement component factor i): acts upstream of or within, IGI with Cfh PMID:18202746
- Vangl2 (VANGL planar cell polarity 2): acts upstream of or within, IMP PMID:20843830
- Wt1 (WT1 transcription factor): involved in, IMP PMID:10101119; ISO
- Myo1e (myosin IE): involved in, IBA
- Actn4 (actinin alpha 4): involved in, IDA PMID:12782671
- Bcl2 (B cell leukemia/lymphoma 2): acts upstream of or within, IMP (results in development of glomerular tuft) PMID:8623928
- Wwtr1 (WW domain containing transcription regulator 1): acts upstream of or within, IMP (results in development of urinary system) PMID:18172001
- Hs3st3a1 (heparan sulfate (glucosamine) 3-O-sulfotransferase 3A1): acts upstream of or within, IGI with Hs3st3b1 PMID:38944161
- Enpep (glutamyl aminopeptidase): involved in, IEP PMID:16286663
- Heyl (hairy/enhancer-of-split related with YRPW motif-like): involved in, IEP PMID:15821257
- Comt (catechol-O-methyltransferase): acts upstream of or within, IMP PMID:22688335
- Tcf21 (transcription factor 21): acts upstream of or within, IMP PMID:10572052

Further genes annotated to more specific terms (49):
Hes1 Ahr Cd24a Lhx1 Tek Basp1 Jag1 Pdgfrb Osr1 Foxc1 Mef2c Kirrel3 Lgr4 Angpt2 Podxl Ext1 Angpt1 Aqp1 Bmp4 Egr1 Gpr4 Mtss1 Magi2 Nphs1 Nid1
Klf15 Pdgfb Notch2 Ampd2 Pdgfra Sulf1 Nphs2 Col4a4 Prom1 Edn1 Ctnnd1 Foxj1 Lamb2 Col4a3 Cd34 Acta2 Notch1 Iqgap1 Notch3 Mpv17 Pecam1 Sulf2 Foxc2 Asxl1
